Organism: Homo sapiens
Source: ChEA3 tissue library, prostate
Content: genes co-expressed with the factor in samples of this tissue

Co-expressed genes (300):
MYCN, HOXC10, RCOR2, RBM38, OVOL3, HMX2, CENPV, DGKI, LIN28B, HEPACAM2, NOXO1, CLPSL2, CTD-2545M3.6, DMRTB1, DAZ2, HMX3, SMTNL2, PLEKHJ1, NRTN, PSD2, RSPO4, COL9A3, ARHGEF19, FRMD7, TUBB2B,
CORO2B, MFNG, POU2AF2, DAZ1, POU2F3, PYY, SOX2, ATP6V1C2, KCNB2, FOXI1, H1-9P, PIK3R5, PDCL2, ATP6V0A4, GTF3C5, BAX, TSPAN12, RGS21, DMRT2, OLIG1, PLSCR5, ATP6V1G3, SBK2, RP11-330H6.5, CYP3A7,
APOBEC1, IGHV5-78, HSPA2, SPIB, C7orf33, BMX, AVPR2, OLIG2, ASCL4, HOXC5, AC018641.7, LIMD2, GUCA1A, TMPRSS5, RGS13, IRAG2, ISM2, NMU, TNFSF8, GPRC6A, RP11-529A4.12, HOXA4, MATK, LRFN4, NAT14,
RP11-451F20.1, RP5-831C21.1, KCNJ4, TLX3, ATP2A3, CNR1, DYNC2I2, USP41P, DGKZ, PAFAH1B3, PKN3, LZTS1, CSK, RP11-420K14.2, IGKV3D-7, SH2D6, C6orf15, DMRT3, ACTG1P22, ATP6V1B1, GNG13, RP11-420O16.2, PLA2G4A, CERK, RPP25,
PRSS29P, GRB14, NUS1P2, MIR9-1HG, IL17RB, TRPM5, SYK, AVIL, TOMM40, MACROH2A2, ASCL2, FMO1, BRINP2, DPYSL5, GFI1B, MYBPC2, TCF3, RCCD1, ALKAL1, HOXA2, AKR1B1, ACTL8, ESX1, PCDH8P1, KRTAP5-8,
SAE1, EXOSC5, IMP4, KCNH3, STMN1, SPINDOC, UCP2, KCNG2, FADS2B, SARS2, GNAT3, UHRF1, LSM7, RP11-178C3.8, CARM1, TMEM108, CLN6, HLA-DPB2, SOSTDC1, HOXA3, XRCC1, CNPY1, HCK, OLIG3, CNP,
OLFM3, NEUROG1, POLD1, RP11-109N23.6, FANCA, FBN3, USH1C, OGDHL, PLCB2, HNRNPAB, STK32A, RP11-540B6.2, VOPP1, LRWD1, CDC25B, DAZ4, PIF1, ZNF428, DRD5, SULT4A1, BID, HOXA1, DRD5P2, NFKBIB, COMMD4,
CALHM3, DRD5P1, INSM1, TEAD2, HTR3E, HSPBP1, MRPL28, RALY, HOXC8, TTYH1, TFDP1, ACYP1, CH17-13I23.2, URM1, CENPW, PAQR4, ITPA, ZBED10P, ZNF48, CCNP, RP11-834C11.12, UNC93B1, CHAT, CASP6, SNRPA,
PRR22, NKAIN1P1, AURKB, ADAMTS18, MCM5, CDCA7, SYCE1L, RRP1, ARHGAP4, NCF4, LMNB2, PAK6, SLC5A6, CDC34, NFE2, TRIM53AP, SMARCD1, AC006539.2, LEUTX, RP9P, TRAF7, WSCD1, REC8, MAG, ATP6V0D2,
CNIH2, PMPCA, PPP5C, TAMALIN, PIMREG, CCKBR, SNRPF, GRWD1, SYNGR3, SAP25, KIT, NOSIP, NUDT1, ADM5, RABL6, BIK, MCIDAS, LANCL3, ZNF488, RAB33A, LAPTM4B, WDR18, NAA40, CPB1, CNTN6,
TEAD4, HOXC9, ALOX5, KERA, GPC2, CDH24, RP11-345F18.1, CTB-60B18.10, RP11-420K14.3, MRPL2, GIT1, RP11-321E2.10, DUT, UCHL1, MTFP1, RUVBL2, BARX2, CPSF4L, RANGRF, CTU2, CFAP119, APBA2, FZD2, HERC2P10, NELFB,
KPTN, RP11-746P2.3, POU4F1, FBXL15, VWDE, UBAC1, RP4-738P11.4, WDR5, SNRPB, CABLES1, NDUFB8, H2AC10P, HPDL, ZMYND19, TIMM13, CENPUP2, RCE1, PIAS4, KHDC1L, RBM42, SCN3A, KCNIP4, ATXN7L3, CRB3P1, TLX1

Transcription factor: HOXC11 (homeobox C11)
